Organism: Candidozyma auris
Source: Gene Ontology annotations
Aspect: biological process
Evidence codes: IMP mutant phenotype

Genes annotated directly (4):
- IRA2 (Ras GTPase activating protein IRA2): acts upstream of or within, IMP PMID:37671881
- CDC25: acts upstream of or within, IMP PMID:37671881
- RAS1 (Ras family GTPase RAS1): acts upstream of or within, IMP PMID:37671881
- CYR1 (adenylate cyclase): acts upstream of or within, IMP PMID:37671881

GO term: Ras protein signal transduction
An intracellular signaling cassette in which a small monomeric GTPase of the Ras subfamily relays a signal.
Identifier: GO:0007265
Synonyms: Ras mediated signal transduction
Parent terms: is a small GTPase-mediated signal transduction
